Organism: Rattus norvegicus
Source: Gene Ontology annotations
Aspect: biological process
Evidence codes: IMP mutant phenotype; ISO sequence orthology

Genes annotated directly (3):
- Chrna7 (cholinergic receptor nicotinic alpha 7 subunit): acts upstream of or within, ISO
- Kiss1 (KiSS-1 metastasis-suppressor): involved in, IMP PMID:15976058
- Npy5r (neuropeptide Y receptor Y5): involved in, IMP PMID:12047724

GO term: generation of ovulation cycle rhythm
The process which controls the timing of the type of sexual cycle seen in female mammals.
Identifier: GO:0060112
Synonyms: generation of estrus cycle rhythm; generation of oestrus cycle rhythm
Parent terms: is a ovulation cycle process
